Organism: Caenorhabditis elegans
Source: Alliance of Genome Resources disease annotations
Evidence codes: IEA electronic annotation

Associated genes (10):
- dop-2 (Dopamine receptor 2): implicated via orthology, IEA based on DRD2 (Hsa)
- dop-3 (Dopamine receptor 3): implicated via orthology, IEA based on DRD2 (Hsa)
- eat-6 (Sodium/potassium-transporting ATPase subunit alpha): implicated via orthology, IEA based on ATP1A2 (Hsa)
- mthf-1 (putative methylenetetrahydrofolate reductase (NADPH)): implicated via orthology, IEA based on MTHFR (Hsa)
- ocr-1 (ANK_REP_REGION domain-containing protein;Ion transport domain-containing protein): implicated via orthology, IEA based on TRPV3 (Hsa)
- ocr-2 (Ion transport domain-containing protein): implicated via orthology, IEA based on TRPV3 (Hsa)
- ocr-4 (Ion transport domain-containing protein): implicated via orthology, IEA based on TRPV3 (Hsa)
- osm-9 (Ion transport domain-containing protein): implicated via orthology, IEA based on TRPV3 (Hsa)
- tbh-1 (Tyramine beta-hydroxylase): implicated via orthology, IEA based on DBH (Hsa)
- unc-2 (Voltage-dependent calcium channel type A subunit alpha-1): implicated via orthology, IEA based on CACNA1A (Hsa)

Disease: migraine with aura
A migraine characterized by migraine headache which is preceded or accompanied by a transient focal neurological phenomenon.
Identifier: DOID:10024
Synonyms: acute onset aura migraine; basilar artery migraine; basilar migraine; basilar migraines; basilar type migraine; Classical Migraine
Parent terms: is a migraine
Child terms with annotated genes: familial hemiplegic migraine (2)
